Set: Abnormal Tail Bud Morphology (MP:0002861)
Species: Mus musculus
Database: Enrichr library KOMP2 Mouse Phenotypes 2022
Set type: genes associated with a phenotype
Resource: https://www.mousephenotype.org/

Genes (9):
- Coq6 (coenzyme Q6 monooxygenase)
- Glmn (glomulin, FKBP associated protein)
- Ipo9 (importin 9)
- Med11 (mediator complex subunit 11)
- Nr6a1 (nuclear receptor subfamily 6, group A, member 1)
- Pigq (phosphatidylinositol glycan anchor biosynthesis, class Q)
- Ppp1r35 (protein phosphatase 1, regulatory subunit 35)
- Slc30a9 (solute carrier family 30 (zinc transporter), member 9)
- Srd5a3 (steroid 5 alpha-reductase 3)
